Organism: Macaca mulatta
Source: Gene Ontology annotations
Aspect: cellular component
Evidence codes: IBA biological aspect of ancestor; IEA electronic annotation

Genes annotated directly (3):
- CACHD1 (cache domain containing 1): part of, IBA
- CACNA2D3: part of, IBA
- CACNA2D2: part of, IBA

Genes annotated directly: part of, IEA; IBA (6):
- CACNA1A
- CACNA1E
- CACNB3
- CACNB2
- CACNB1
- CACNB4

Genes annotated directly: part of, IBA; IEA (6):
CACNA1B, CACNA1C, CACNA1D, CACNA1F, CACNA1S, CACNA2D4

Genes annotated directly: part of, IEA (8):
CACNA1G CACNA1H CACNA1I CACNA2D1 CACNG1 CACNG2 CACNG4 STAC3

Further genes annotated to more specific terms (13):
CACNG6, CACNG7, CATSPER1, CATSPER2, CATSPER3, CATSPER4, CATSPERB, CATSPERE, CATSPERG, CATSPERZ, EFCAB9, RYR1, RYR2

GO term: voltage-gated calcium channel complex
A protein complex that forms a transmembrane channel through which calcium ions may pass in response to changes in membrane potential.
Identifier: GO:0005891
Synonyms: voltage gated calcium channel complex; voltage-dependent calcium channel complex; voltage-sensitive calcium channel complex
Parent terms: is a calcium channel complex; is a plasma membrane protein complex
Child terms with annotated genes: CatSper complex (9); ryanodine receptor complex (2); L-type voltage-gated calcium channel complex (8)
